# lipopolysaccharide-mediated signaling pathway

Organism: Homo sapiens
Source: Gene Ontology annotations
Aspect: biological process
Evidence codes: IBA biological aspect of ancestor; IDA direct assay; IEA electronic annotation; IGI genetic interaction; IMP mutant phenotype; ISS sequence or structural similarity; NAS non-traceable author statement; TAS traceable author statement

The series of molecular signals initiated by the binding of a lipopolysaccharide (LPS) to a receptor on the surface of a target cell, and ending with the regulation of a downstream cellular process, e.g. transcription. Lipopolysaccharides are major components of the outer membrane of Gram-negative bacteria, making them prime targets for recognition by the immune system.

Genes annotated directly (15):
- BCL10 (BCL10 immune signaling adaptor): involved in, IDA PMID:16831874
- CD6 (CD6 molecule): involved in, IDA PMID:17601777; IBA
- HCK (HCK proto-oncogene, Src family tyrosine kinase): involved in, TAS PMID:18538446
- IRAK1 (interleukin 1 receptor associated kinase 1): involved in, IMP PMID:10383454; IBA; IEA
- IRAK3 (interleukin 1 receptor associated kinase 3): involved in, IMP PMID:18156187; IBA
- JAK2 (Janus kinase 2): involved in, ISS; IEA
- LBP (lipopolysaccharide binding protein): involved in, IDA PMID:11739189; IDA PMID:8409400; IBA
- LYN (LYN proto-oncogene, Src family tyrosine kinase): involved in, ISS
- MTDH (metadherin): involved in, IMP PMID:19740331
- PLCG2 (phospholipase C gamma 2): involved in, IMP (occurs in mature microglial cell) PMID:32514138
- PRKCE (protein kinase C epsilon): involved in, ISS
- PTPN22 (protein tyrosine phosphatase non-receptor type 22): involved in, IMP (occurs in monocyte; causally upstream of negative regulation of p38MAPK cascade; causally upstream of positive regulation of ERK1 and ERK2 cascade) PMID:23991106
- TICAM1 (TIR domain containing adaptor molecule 1): involved in, NAS PMID:35979366
- TICAM2 (TIR domain containing adaptor molecule 2): involved in, NAS PMID:35979366
- TLR4 (toll like receptor 4): acts upstream of or within, IGI with LY86 PMID:10880523; IGI with LY96 PMID:10880523

Genes annotated directly: involved in, IBA (4):
- IRAK4 (interleukin 1 receptor associated kinase 4)
- TRAF6 (TNF receptor associated factor 6)
- BPI (bactericidal permeability increasing protein)
- IRAK2 (interleukin 1 receptor associated kinase 2)

Genes annotated directly: involved in, IEA (14):
CD14, CD180, GSK3A, GSK3B, LY96, MALT1, MYD88, PTAFR, SCARB1, SPI1, TLR1, TLR2, TLR6, TNF

Shown not to apply (1):
- TLR4 : acts upstream of or within, IDA PMID:10880523

Complexes and other annotated entities (1):
- Triffosome complex: involved in, NAS PMID:35979366

Identifier: GO:0031663
Synonyms: lipopolysaccharide-mediated signalling pathway; LPS-mediated signaling pathway
Parent terms: is a cell surface receptor signaling pathway; part of cellular response to lipopolysaccharide
